P4ha2
Mus musculus, miEAA, NPInter mature

microRNAs (11):
mmu-miR-149-5p, mmu-miR-34c-3p, mmu-miR-34a-5p, mmu-miR-1946a, mmu-miR-370-3p, mmu-miR-540-3p, mmu-miR-1193-3p, mmu-miR-34b-3p, mmu-miR-24-1-5p, mmu-miR-449a-5p, mmu-miR-125a-3p
